Transcription factor: DNMT1 (DNA methyltransferase 1)
Species: Homo sapiens
Database: ChEA3 tissue library, liver
Content: genes co-expressed with the factor in samples of this tissue

Co-expressed genes (300):
CHAF1A, MCM6, UHRF1, MCM4, GTSE1, CLSPN, NCAPD2, MCM2, KIF4A, NUP188, MCM3, LMNB1, CIT, PHF19, INCENP, PRKDC, CHAF1B, RACGAP1, MCM7, KIF18B, CDC45, DTL, TICRR, MYBL2, HASPIN,
KIF23, RFWD3, NCAPG2, FANCI, MKI67, FEN1, WDR76, MSH2, CDT1, NCAPH, MCM5, ASF1B, EZH2, FANCA, KIF2C, CDC25A, TOP2A, CDC6, PSMC3IP, EXO1, CDCA4, TROAP, ORC1, STIL, BUB1B,
TPX2, FOXM1, RRM2, TIMELESS, POLD1, ARHGAP11A, ESPL1, PCNT, SMC1A, KIF20A, POLA2, CAD, RCC2, NSD2, RAD51, PFAS, SSRP1, SNRNP200, KIFC1, SUPT16H, RAD51AP1, MCM10, LMNB2, GMPS, CDC7,
TCOF1, SF3B3, RP11-564D11.3, RAD54L, MYO19, TRAIP, NUSAP1, RRM1, KIF11, KIF14, TCF19, CKAP5, YBX1, NUP205, EFTUD2, SART3, ZWINT, CIP2A, RAD21, RFC4, HCFC1, KIF24, SHCBP1, PRPF8, BRCA1,
HELLS, KNTC1, SKA3, WDHD1, PRR11, RIBC2, LARP1, LIG1, HJURP, SMC2, PRC1, E2F7, E2F1, TRIM28, PLK1, DBF4B, POLE, HNRNPM, QSOX2, DCLRE1B, GINS3, POLA1, SMARCC1, NEMP1, CDCA8,
TACC3, TTF2, MSH6, NASP, GINS4, POLQ, CENPF, BRPF1, ILF3, CKAP2L, E2F3, PPM1G, OXCT1, HNRNPA1, NUP93, NEK2, SMC4, CHEK1, RP11-381E24.1, CCDC77, BLM, XRCC3, DEPDC1, NUCLEOLIN, CENPO,
ZWILCH, KNSTRN, DEK, CCNE2, KPNB1, PTBP1, PRRC2A, NDC80, ERCC6L, NDC1, ADCY3, CKAP2, PLK4, MELK, GCN1, RNASEH2A, KIF18A, BRIP1, HROB, RAD18, NCAPG, ASPM, NPM1, CEP85, FAM78A,
DHX30, NONO, HMMR, TRIP13, NCAPD3, HUWE1, GINS2, CCNF, KIF15, USP1, KIF20B, BAZ1B, ANAPC1, RUMY4, CDC20, CCT5, CCNB2, RABL6, RAVER1, CBX5, WDR62, AURKA, FANCD2, CDCA2, CHD4,
NEIL3, RECQL4, POLR2A, MCM8, MTFR2, RFC5, TONSL, IPO9, SERBP1, FUBP1, DDX23, SENP1, NDE1, HNRNPR, POLR1A, DHX9, LRP8, DDX12P, RBBP4, RFC3, DHX8, FBXO5, DNAJC9, RBL1, AC243687.1,
MTA2, AUNIP, NUP153, BIRC5, PCNA, CEP128, IQGAP3, GART, CENPA, ECT2, RRP1B, GNL3L, CDCA5, KHSRP, PIF1, NUP210, HNRNPUL1, XPO1, E2F8, SF3A1, CHRM4, CBX2, LAS1L, RUMY2, ATAD2,
CENPK, WBP11, HNRNPL, TUBA1B, TK1, TCERG1, EME1, CIZ1, CPSF6, BUB1, HNRNPAB, CENPI, SPC24, DHX37, SMARCA4, FIGNL1, NUF2, CDKN2C, PASK, TOPBP1, ATRIP, ALYREF, ZNF8-ERVK3-1, CHD8, TKT,
DSCC1, PRRC2B, RPSA, CDCA3, DLGAP5, STRIP2, CDKN2A, EXOSC2, SPECC1, MED12, NUP107, NDOR1, KPNA2, RHEBL1, STIP1, FANCG, CENPE, C21orf58, TTK, HNRNPK, CDK1, GATAD2A, FANCB, SMCR8, SENP3
